Organism: Candida albicans SC5314
Source: Gene Ontology annotations
Aspect: biological process
Evidence codes: IEA electronic annotation

Genes annotated directly (1):
- CDC19: acts upstream of or within, IEA

GO term: pyruvate biosynthetic process
The chemical reactions and pathways resulting in the formation of pyruvate, 2-oxopropanoate.
Identifier: GO:0042866
Synonyms: pyruvate anabolism; pyruvate biosynthesis; pyruvate formation; pyruvate synthesis
Parent terms: is a pyruvate metabolic process; is a monocarboxylic acid biosynthetic process
